SKMEL30
Homo sapiens, Harmonizome dataset CCLE Cell Line Gene Mutation Profiles

Human melanoma derived from tumor tissue (subcutis metastasis) of a 67-year-old Caucasian man with malignant melanoma in 1975. (BRENDA Tissue and Enzyme Source Ontology, BTO_0002133)

Set type: cell line
Association: gene-cell line associations by mutation of gene in cell line
Measurement: gene mutation by hybrid capture sequencing

Genes (75):
- AAK1 (AP2 associated kinase 1)
- ADAM28 (ADAM metallopeptidase domain 28)
- ADAM32 (ADAM metallopeptidase domain 32)
- ADGRB3 (adhesion G protein-coupled receptor B3)
- AKAP12 (A-kinase anchoring protein 12)
- ALK (ALK receptor tyrosine kinase)
- ALPK1 (alpha kinase 1)
- APC (APC regulator of Wnt signaling pathway)
- BLM (BLM RecQ like helicase)
- BMPR1B (bone morphogenetic protein receptor type 1B)
- BRAF (B-Raf proto-oncogene, serine/threonine kinase)
- CARD10 (caspase recruitment domain family member 10)
- CDK11B (cyclin dependent kinase 11B)
- CEP43 (centrosomal protein 43)
- CHD1 (chromodomain helicase DNA binding protein 1)
- CLTCL1 (clathrin heavy chain like 1)
- COL1A1 (collagen type I alpha 1 chain)
- COQ8A (coenzyme Q8A)
- CPAMD8 (C3 and PZP like alpha-2-macroglobulin domain containing 8)
- CSMD3 (CUB and Sushi multiple domains 3)
- CXCL12 (C-X-C motif chemokine ligand 12)
- EPHA6 (EPH receptor A6)
- ETV1 (ETS variant transcription factor 1)
- FMN2 (formin 2)
- GRIA3 (glutamate ionotropic receptor AMPA type subunit 3)
- HASPIN (histone H3 associated protein kinase)
- HNF1A (HNF1 homeobox A)
- ILK (integrin linked kinase)
- ITPR2 (inositol 1,4,5-trisphosphate receptor type 2)
- KAT6A (lysine acetyltransferase 6A)
- KDR (kinase insert domain receptor)
- KMT2C (lysine methyltransferase 2C)
- LIF (LIF interleukin 6 family cytokine)
- LRP1B (LDL receptor related protein 1B)
- MAF (MAF bZIP transcription factor)
- MAML3 (mastermind like transcriptional coactivator 3)
- MAP3K1 (mitogen-activated protein kinase kinase kinase 1)
- MAP3K4 (mitogen-activated protein kinase kinase kinase 4)
- MAPK14 (mitogen-activated protein kinase 14)
- MAPKAPK3 (MAPK activated protein kinase 3)
- MAPKBP1 (mitogen-activated protein kinase binding protein 1)
- MMP2 (matrix metallopeptidase 2)
- MSH2 (mutS homolog 2)
- MYO18B (myosin XVIIIB)
- NCAM1 (neural cell adhesion molecule 1)
- NEK10 (NIMA related kinase 10)
- NEK3 (NIMA related kinase 3)
- NFKBIA (NFKB inhibitor alpha)
- NLRP10 (NLR family pyrin domain containing 10)
- NOTCH1 (notch receptor 1)
- NRAS (NRAS proto-oncogene, GTPase)
- PAX3 (paired box 3)
- PDZRN4 (PDZ domain containing ring finger 4)
- PEAK1 (pseudopodium enriched atypical kinase 1)
- PGGT1B (protein geranylgeranyltransferase type I subunit beta)
- PIK3C2G (phosphatidylinositol-4-phosphate 3-kinase catalytic subunit type 2 gamma)
- PIK3C3 (phosphatidylinositol 3-kinase catalytic subunit type 3)
- PRKCQ (protein kinase C theta)
- PRKDC (protein kinase, DNA-activated, catalytic subunit)
- PRRX1 (paired related homeobox 1)
- RABEP1 (rabaptin, RAB GTPase binding effector protein 1)
- RECQL4 (RecQ like helicase 4)
- ROBO2 (roundabout guidance receptor 2)
- RPGRIP1 (RPGR interacting protein 1)
- SPEG (striated muscle enriched protein kinase)
- SPEN (spen family transcriptional repressor)
- STK31 (serine/threonine kinase 31)
- TCF12 (transcription factor 12)
- TNK2 (tyrosine kinase non receptor 2)
- TP53 (tumor protein p53)
- TPR (translocated promoter region, nuclear basket protein)
- TRIM33 (tripartite motif containing 33)
- TRPS1 (transcriptional repressor GATA binding 1)
- TTN (titin)
- VEGFC (vascular endothelial growth factor C)
